Organism: Saccharomyces cerevisiae
Source: YeastEnrichr library GO Cellular Component 2018
Set type: genes annotated to a Gene Ontology cellular component

Genes (47):
- BCH2 (Bch2p)
- BET1 (Bet1p)
- BSC6 (Bsc6p)
- BUD7 (exomer complex subunit)
- CHS6 (Chs6p)
- DNF3 (aminophospholipid-translocating P4-type ATPase DNF3)
- EMP24 (Emp24p)
- EMP46 (Emp46p)
- EMP47 (Emp47p)
- ERP1 (Erp1p)
- ERP2 (Erp2p)
- ERP3 (Erp3p)
- ERP4 (Erp4p)
- ERP5 (Erp5p)
- ERP6 (Erp6p)
- ERV14 (cornichon family protein)
- ERV15 (Erv15p)
- ERV25 (Erv25p)
- ERV29 (protein ERV29)
- ERV41 (Erv41p)
- ERV46 (retrograde cargo receptor ERV46)
- GAP1 (amino acid permease GAP1)
- GAS1 (1,3-beta-glucanosyltransferase GAS1)
- GEA1 (Arf family guanine nucleotide exchange factor GEA1)
- GLO3 (ADP-ribosylation factor GTPase-activating protein)
- GOT1 (Got1p)
- GYL1 (Gyl1p)
- GYP5 (GTPase-activating protein GYP5)
- MTC1 (DUF5427 domain-containing protein MTC1)
- NEO1 (aminophospholipid-translocating P4-type ATPase NEO1)
- RBD2 (putative rhomboid protease RBD2)
- RER1 (protein retrieval receptor)
- RET2 (coatomer subunit delta)
- SEC7 (Arf family guanine nucleotide exchange factor SEC7)
- SGM1 (Sgm1p)
- SLY1 (syntaxin-binding protein)
- SVP26 (Svp26p)
- TMN3 (Tmn3p)
- TVP15 (Tvp15p)
- UIP5 (Uip5p)
- YIF1 (protein transporter YIF1)
- YIP1 (transporter YIP1)
- YIP3 (Yip3p)
- YMD8 (Ymd8p)
- YND1 (apyrase)
- YOL107W (uncharacterized protein)
- YOS1 (Yos1p)

Set: Golgi-associated vesicle (GO:0005798)
